Organism: Dictyostelium discoideum
Source: Gene Ontology annotations
Aspect: biological process
Evidence codes: IDA direct assay; IEA electronic annotation; IGI genetic interaction; IMP mutant phenotype

Genes annotated directly (23):
- iplA (Ca2+ channel): acts upstream of or within, IMP (part of polyphosphate-mediated signaling) PMID:34154396
- grlD (G-protein-coupled receptor family 3 protein 4): acts upstream of or within, IMP (part of polyphosphate-mediated signaling) PMID:34154396
- cfaD (cathepsin L-like proteinase): acts upstream of or within, IGI with bzpN PMID:21760904 | involved in, IDA PMID:18611962
- bzpN (hypothetical protein): acts upstream of or within, IGI with cfaD PMID:21760904; IGI with aprA PMID:21760904; IGI with UniProtKB:Q8SSS9 PMID:21760904; IMP PMID:21760904
- qkgA-1 (ROCO family protein kinase): acts upstream of or within, IMP PMID:12954783; IMP PMID:20709790; IGI with bzpN PMID:21760904
- gpaH (G-protein subunit alpha 8): acts upstream of or within, IMP PMID:19635129; IMP PMID:23665473
- piaA (cytosolic regulator of adenylate cyclase): acts upstream of or within, IMP (part of polyphosphate-mediated signaling) PMID:34154396
- rasC (Ras GTPase): acts upstream of or within, IMP (part of polyphosphate-mediated signaling) PMID:34154396
- rblA (Rb-like protein): acts upstream of or within, IMP (has input aprA) PMID:24390142
- qkgA-2 (ROCO family protein kinase): acts upstream of or within, IMP PMID:12954783; IMP PMID:20709790; IGI with bzpN PMID:21760904
- aprA (PhoPQ-activated pathogenicity-related protein): acts upstream of or within, IMP PMID:16176950; IGI with bzpN PMID:21760904
- plc (phosphoinositide-specific phospholipase C): acts upstream of or within, IMP (part of polyphosphate-mediated signaling) PMID:34154396
- cnrN (C2 tensin-type domain-containing protein): acts upstream of or within, IMP PMID:23555023; IMP PMID:38940195 | involved in, IEA
- gpaI (G-protein subunit alpha 9): acts upstream of or within, IMP PMID:19635129
- rgaA (IQGAP-related protein): acts upstream of or within, IMP PMID:8830653
- ppk1 (poly P kinase): acts upstream of or within, IMP (part of polyphosphate-mediated signaling) PMID:34154396
- calA (hypothetical protein): involved in, IDA PMID:22884799
- gefA (Ras guanine nucleotide exchange factor): acts upstream of or within, IMP (part of polyphosphate-mediated signaling) PMID:34154396
- pten (3-phosphatidylinositol 3-phosphatase): acts upstream of or within, IMP (part of polyphosphate-mediated signaling) PMID:34154396; IMP PMID:38940195 | involved in, IEA
- gpbA (G protein b): acts upstream of or within, IMP PMID:19635129; IMP (part of polyphosphate-mediated signaling) PMID:34154396
- snfA (AMP-activated protein kinase alpha subunit): acts upstream of or within, IMP PMID:28701378
- pakD (PAKA subfamily protein kinase): acts upstream of or within, IMP PMID:24797076
- DDB_G0281891 (RabGAP/TBC domain-containing protein): acts upstream of or within, IMP PMID:24349132

Further genes annotated to more specific terms (1):
dimA

GO term: negative regulation of asexual reproduction
Any process that stops, prevents or reduces the frequency, rate or extent of asexual reproduction.
Identifier: GO:1903665
Synonyms: down regulation of asexual reproduction; down-regulation of asexual reproduction; downregulation of asexual reproduction
Parent terms: is a regulation of asexual reproduction; is a negative regulation of reproductive process
Regulates: negatively regulates asexual reproduction
Child terms with annotated genes: negative regulation of asexual sporulation resulting in formation of a cellular spore (1)
